DCP2
Homo sapiens, miEAA, NPInter precursor

microRNAs (4):
hsa-mir-206, hsa-mir-6838, hsa-mir-107, hsa-mir-320a
